# TG(18:3(9Z,12Z,15Z)/20:4(8Z,11Z,14Z,17Z)/20:5(5Z,8Z,11Z,14Z,17Z))

Organism: Homo sapiens
Source: Harmonizome dataset HMDB Metabolites of Enzymes
Set type: metabolite
Association: protein-metabolite associations by manual literature curation
Measurement: association by literature curation

Genes (34):
LPL, LIPA, MOGAT3, MGLL, APOA5, MOGAT1, LIPE, MOGAT2, MTTP, DGAT1, APOB, CD36, APOE, DGAT2, LIPF, LIPG, PNPLA3, CPT1A, PNLIPRP1, APOC3, APOA1, CPT1B, PNPLA4, CETP, SLC27A1,
P4HB, CEL, APOA4, LIPC, PLB1, PNLIP, CES1, CPT2, PNLIPRP2

Link: http://www.hmdb.ca/metabolites/HMDB55326
